cell-cell adhesion mediated by integrin
Sus scrofa, Gene Ontology annotations

The attachment of one cell to another cell via an integrin, a heterodimeric adhesion receptor formed by the non-covalent association of particular alpha and beta subunits.

Identifier: GO:0033631
Synonyms: cell-cell adhesion mediated by integrin complex
Parent terms: is a cell adhesion mediated by integrin; is a cell-cell adhesion
Aspect: biological process
Evidence codes: IBA biological aspect of ancestor; IEA electronic annotation

Genes annotated directly: involved in, IEA (7):
ITGAD, PLPP3, ITGB2, ITGA2B, ITGAL, ITGB1, ITGB3

Genes annotated directly: involved in, IBA (4):
- ERN1 (endoplasmic reticulum to nucleus signaling 1)
- LOC100512920 (intercellular adhesion molecule 2)
- ICAM2 (intercellular adhesion molecule 2)
- ICAM3 (intercellular adhesion molecule 3)

Genes annotated directly: involved in, IBA; IEA (5):
- ADAM9 (ADAM metallopeptidase domain 9)
- ICAM4 (intercellular adhesion molecule 4)
- VCAM1 (vascular cell adhesion molecule 1)
- ICAM5 (intercellular adhesion molecule 5)
- ICAM1 (intercellular adhesion molecule 1)
